# PPARG (peroxisome proliferator activated receptor gamma) (part 1 of 4)

Organism: Homo sapiens
Source: TFLink, small- and large-scale evidence

Targets (16086):
TRIM4 RIT1 BCKDHB BPIFB4 MICALL2 HNMT KCNJ11 SIDT1 GLMN IRF8 TAP2 OCSTAMP OGG1 CCDC12 PSMB10 STOML2 C19orf47 FGR CTF1 KHDRBS3 ZNF736 GALC USP38 MRPL27 VWCE
POLR3E NCAPH AEBP1 UNC13C CNPPD1 DAPP1 GPR87 YTHDC2 PKM TM2D2 DERPC MTAP TRIM6-TRIM34 PARVG SOCS7 DNAI2 PAPOLG SRP9 PM20D1 MZT2B REN USP9X DYNC1LI1 PLK3 GABPA
SUFU FBXO24 LARP6 MSMP MCM3AP FBXO46 TEX264 THBS3 TUT4 CYRIA CEP170 TES GSTM5 CHRNA1 FMO1 FAM135B CTSO C22orf23 INO80 BMAL2 RPS23 RHOB LRRC71 NCLN SPATA13
SMIM29 WASHC3 CREBBP STK31 KRT7 CENPN H2BC21 LIPH LHX6 ESPL1 ACACA MIDN ENTPD4 SYNCRIP GDPD2 ASTE1 GJD3 TBX20 PRSS46P CDH2 LIX1 RYR1 GNL3 KIF1B HEATR5A
IER5 ATG5 DNAAF4 GRM3 CFH SGTA CHPF GOLGA7B TAB1 ZBTB22 WFDC3 SPMIP2 SPATA7 PLCG2 TNFRSF18 ATXN1 KALRN FZD4 SLC2A8 VAX2 MDN1 FKBP11 TRAJ45 RAD17 SET
MIS18A RHPN2 TUBA1A SLC7A6OS CFAP144 ZNRF1 CLPS KMO MTX1 P3R3URF CRIM1 H1-3 LHFPL7 PCDHB8 MRPS16 GLYAT IGDCC3 KLHL17 CIMIP2B ZNF236 BMP8A MRPL37 WDFY2 CLEC3B PGAM5
METTL13 UQCRQ GINS2 B3GNT9 CDKL5 SRA1 SETBP1 BTNL8 RPL12 PSMD3 ZNF799 S100B INF2 CTSD NFS1 LTBP3 RGS5 CYB5B DISC1 MZT1 GIPR DNAJB12 FBXO11 CD14 TCF24
ZNF771 TRIL SNPH NIPSNAP2 MYRFL SCGN ERICH4 ZBTB16 GPR152 VRTN DNAI1 PCP4 ZRANB2 SDR9C7 CALB1 NOP56 CNOT9 UQCC6 MRPL52 PLK5 WDR48 ARHGEF16 SLC22A14 PLPP1 IAH1
ZNF140 TNRC6C SNX3 KCNIP3 KIF5B POLR3C CLDN23 MTMR12 RALY PSMA7 TSPYL5 AKAP8L VEGFC VSIG10 MYO9B ANAPC7 LINC03043 MATK ELANE GNAI1 TRAV2 GPR161 TEX54 DNMT1 CEMP1
CALML5 GOLT1A EXTL1 ANKRD36C GAL3ST1 SLC15A4 NEFL HS3ST3B1 SFSWAP NCS1 TMEM232 TARS1 CUEDC2 FAM187B ARHGAP11B PLAUR CENPI MAPKAP1 NCALD P2RX4 IL22RA2 SH3GLB1 CYSTM1 SLC16A9 KXD1
FBXL20 RPS6KB2 DMAP1 SRSF3 EGFL7 UBE2L6 LAMB3 NUP37 TLR1 PYGM HSDL1 DYRK3 CUL9 LGALS8 C20orf96 CXCL12 SFT2D3 PUSL1 TOMM22 CFAP119 RLF KANSL3 UBE2F PRND GID8
TGM5 USP2 ING5 TMEM106C ATG3 FLG2 NPC2 ADAMTS12 TTBK2 KLF2 ALDOA EFHD1 PLXNA1 FCGR2A SIM1 PRMT7 SCG5 PARL G6PD ZNF417 DENND2A DET1 RPL26L1 MEF2D NCKIPSD
TFDP1 TP53INP1 COQ8B DTX4 TFRC C1orf159 CREB3L3 PYCR1 POMT2 CRYL1 DSC3 UBE2B ADCY8 PINX1 THAP7 CACNB4 TRMT6 RHBDL2 MORF4L1 VTI1B AMPD2 PLS1 NUDT2 SGSM1 RASGRP4
MRPL18 PCID2 SEPTIN6 DDX56 NFYA HSPE1-MOB4 IGLV2-18 RNF7 ZNF100 HRH3 LPXN FCHSD2 PUS3 AK4 BSDC1 DCST1 INHA ASB13 APOBEC3B ANKRD61 RDH14 RCOR3 MRI1 LSG1 GON7
HOOK2 MRPS24 KDM2B LURAP1L GJC3 GCK CCL14 PRSS48 CACUL1 TNPO2 ABHD6 HMGCS1 C1QTNF8 PDZD8 SMIM43 DCSTAMP ATF4 S100A7A PAN3 ANO8 RTKN TRIM69 FAM156A GATA3 IGLV2-8
DDHD2 SNX12 PLSCR4 BCLAF1 ADGRL2 GLRX CIPC MYOZ3 CABP4 GOLPH3 P3H1 HERC2 AOC2 HAX1 CCDC28A-AS1 TDRD5 RTL10 GOT2 MUC19 PPP1R16A ZW10 YJU2 PIP4P2 IGSF9 METTL23
UTP25 DIPK1A MSX2 DAP VPS28 GABARAPL2 ERBIN YY1AP1 C1orf185 SAG SLC75A1 RXRA ZNF138 PHC2 MTFP1 C5AR1 TUBB2A B3GAT3 IFT172 TRGJP CCAR1 ACTL6A ROMO1 LRRN4CL TNFSF10
LMTK1 TTF2 NDUFA12 ZDHHC20 CD274 CRYZ TFAM RNASET2 AVPI1 SERPINE1 LRIF1 OFD1 CCDC57 ALG1L1P CLDN15 TFAP2E ZNF577 VASH1 TEK IGHMBP2 CLUL1 BRSK1 VAC14 SH2D4B KLHL42
B4GALNT1 UTS2B SNX17 C20orf141 NAT8 FLOT2 CDO1 POLR2L MTERF3 SLC35E3 CFAP73 SPRY1 C8orf58 NGFR COPS2 TMT1B GRINA PEX14 SMIM10L1 SCG3 KCNE3 RBM41 TPT1 ZNF597 CNIH1
ZNF300 ADGRD1 SMIM31 LTBP4 SLC2A1 AMER1 COA6 SERPINA11 DCAF10 RDH5 GRB14 FAM186A SEMA3G ZNF676 CCDC9 A1CF MTHFD2 SAAL1 CREBZF GJB6 NDUFB8 ARL6IP6 ZNF562 ZNF264 HSD3B7
PIK3C3 VWA3A WDR97 CCNI2 CAB39 ITPKC COMMD9 POLA2 ZNF625 STARD3 MARCHF8 MRPL1 MRPL41 HECW2 ZNF19 RORC UNC119B CRTC2 MFSD2B GRM4 EIF4EBP2 EPG5 IGFL4 BLOC1S5 SYN3
VPS37B IARS1 UBE3D DMXL1 MPPE1 GTF2H1 CCDC124 CREM GNAT2 ENDOD1 RPAP3 RIPOR2 KPNA3 RRAD CRISPLD2 CNN1 TLX3 RPGR HPD PKNOX2 PFDN5 DGCR2 ZSCAN22 KLHL11 PRKD3
SLC15A3 TPD52L2 TMEM234 EGLN3 ZNF222 CYP3A5 COL9A3 TRAV38-2DV8 SUGCT IL32 ENOPH1 SPATA6L RPS6KB1 TICAM2 C18orf21 CRIPAK ING4 DDX19A MBD4 BAIAP2L2 MIS12 ZNF414 PMVK SERAC1 SLC5A2
RBL1 PLIN4 ZNF419 STX2 TRPA1 SRPRA CNOT7 NBPF12 CPT1C UCP3 SELE SPDYC MUCL3 UGT1A8 PHACTR1 KIAA0753 RP1 TRGV10 CRYBA2 RALGPS1 RP9 MLNR GDI1 CDC42BPG FPR1
DZANK1 HCAR2 DAPK3 ZNF350 OSBPL8 CSKMT DDX53 FAM174B KLHL40 MAGEB1 MAPKAPK5 EFCAB14 COX6B1 YPEL1 SHROOM3 IGLV3-9 APCDD1L FAM124A LRRCC1 SNX24 NAP1L3 DKKL1 GSPT1 ZDHHC5 ARHGEF12
ARMCX4 PBX3 TAS2R8 FAM120AOS ADGRG1 PAPPA ARHGEF19 ARSI MTF1 ANTXR1 KLHL20 OR10R2 PDE6B ZDHHC13 CYP3A43 SIGLECL1 ADAMTS17 ZNF860 TBC1D23 CD101 TMEM170A TMTC2 SH3GLB2 ARL10 ERCC4
PAX4 RPS19BP1 SLC68A1 LAT STAG2 EFHC1 TECPR1 CPNE6 CCNL1 GGCX RPS27L VGLL4 MMRN2 PTPRN2 TTC39A ZNF7 MAP7D2 FRRS1 RPS10-NUDT3 RSAD2 CNKSR2 YKT6 SPOP MALSU1 SKP1
FCHSD1 OXR1 MAML3 PCDH18 KIAA1191 JMJD4 DDX6 WWTR1 MYL9 CRIPT RAB19 CCDC150 C1GALT1C1L GMEB2 EPS8L2 TRIM65 PLA2G12B MCTS1 TMC6 KIF12 ELP1 ZNF283 BRD8 CEP15 CEACAM19
TTLL5 SPATA33 SNTB1 C1QB ALCAM DTD1 KLHL18 ZNF362 JADE2 SBSN NDUFAF7 HSPB9 IL4R MADD TBC1D14 SLC38A8 FKBP1A TRIM44 GPR84 RAB40C TLR2 IFIT3 MAPK12 ABCG8 POMZP3
NOA1 PSMD6 UBXN2B ARPC5 IFNK SMIM30 SLC4A7 TEAD4 CHD1L OTULIN IL2RA MAN2B2 GPC6 ZNF850 SEMA4B FKBP5 SPTY2D1 PTGS2 GABRP PICALM MID1IP1 ATG13 BLM SIRT2 SLC35G1
CRYBG3 GBF1 AGPAT4 RMI1 SMO ZNF311 PHF21A CMIP DHFR SOX7 RAE1 ZNF708 GIMAP7 YPEL5 DHX58 EXOSC4 POLD3 CTIF MED17 SUGT1 PYCR2 MED31 NPNT ZNF329 UBAP1
PRKCD PDIA3 TXN CHMP4B TLCD2 CEMIP2 PARP12 TGIF1 RBM19 RAP1GDS1 CRYBG2 ITGAE CEBPG PXN ESCO2 ELK3 BAG6 FLNB ANKRD23 PCDHGB5 VSIG2 BAIAP3 NSFL1C TM9SF4 FSIP2
OFCC1 NBPF11 PRODH2 MORC1 PFAS MT-ND4L SLC22A17 BCAR3 CCDC33 CXCR2 TACC1 TMEM222 RNF14 MIA2 KPNA1 ZNF532 PRUNE1 AUP1 METAP1 GTSE1 PIN4 EEA1 ATP6V1D F5 SBNO2
WFS1 KMT2D CCDC174 UBE2G2 MICB SPAG1 TMEM278 SCFD1 MCM5 NLRP14 SMURF2 NBEAL2 CCDC144A DMPK TTC7A NDUFV3 LRCOL1 EFHB WNT1 ATRIP AAK1 PCNA FARS2 KTN1 ESPN
H2BC14 MARVELD3 ZNF423 GREB1 TTLL13 TMSB15A CRYBB2 TAS1R2 CPED1 STK11 NAPA NUDT1 RIPK4 IL36R DDX18 TMEM143 WASF3 NSUN5 COIL ZMYND10 FGF21 CROT DSE MRPL28 IER2
SLC2A4 MIPOL1 TEX38 MARCHF4 TEP1 KLF14 ANKRD9 IL17A PRKCI DCAF15 GATD3B CATSPER4 DISP3 CD300LD IL6R PPP2R5C LMO7DN HBS1L DEDD BARHL2 TMEM238 SCAND1 NARF ZNF512 SHF
CERS4 SARAF ENKUR ZBTB49 PRDM4 IFITM2 PFN2 UBE2S ENGASE DPY19L3 P4HA1 SOSTDC1 HARS2 FNTA VPS4A RPS7 BACE1 LRRC49 MRPS18C CD93 CCDC85B MMP14 PTPN21 TRAJ23 RAB3GAP2
DGKE CCDC102B DPCD RDM1 THPO ZNF184 EMC3 DNASE1L1 MTMR9 CD180 KCNK12 CLCN2 AK8 GLB1 GSTA1 P2RX6 SLC30A5 CCDC39 UBIAD1 FLCN NGDN RPL11 FASTKD5 KCTD6 ARMC2
GDF3 ACP6 TUBGCP4 LHX9 CACNG8 OTOP2 TMEM219 FGFR1 NPW ERC1 MROH7 GNRH1 TRBV25-1 WDR54 ARHGAP40 TET2 KIF2C TRIM25 COL4A3 METTL4 RAD9A PRF1 NDUFB3 DYNLT2B FGF5
AP2B1 LGR5 UBL7 FCMR BFSP1 WDPCP AASS EMX2 HYAL3 MAP1LC3A MAGOH IGBP1 NIPSNAP3A DCP1A KLHL12 RALGAPA2 DLG4 MOB3A CCR5 SESTD1 GJC2 PATZ1 ITPRIP TROAP ENPP4
NKTR OVGP1 ASPDH TLCD4-RWDD3 ARID3A PNLIPRP1 ARRB2 MCM4 SALL4 RPS13 HOXB6 CHST11 PRSS37 SIDT2 MRPL14 ENDOG STX17 GLUL CARD19 GGN CCNL2 C18orf32 FAM47E TMEM89 ERCC6L
SPI1 TTC24 CHST4 GIMAP1-GIMAP5 NIPSNAP1 ZNF530 FBXO17 RNF20 MANEA CEBPA CD69 AKTIP DVL3 IKBKG BMX INTS1 B4GALNT3 MINDY2 TMEM69 ALDH18A1 ATAD2 PHOSPHO2 TSKS SIGLEC15 EIF2S2
ANKS4B H2BC17 KRTAP3-1 IRAK1BP1 SPINK4 BBIP1 ZNF12 SMIM33 ANKRD29 DCLRE1C TRUB2 SCNN1A SLC35F1 TNRC6A CCNYL1 PTGER4 PIAS4 MPI PHRF1 SERPINB9 RITA1 SAP30 RERGL NME3 UBAP2
TBC1D2B APOD NBPF9 PIDD1 LIMD2 GSTM3 TLDC2 ZACN STUB1 TEX53 CRYBA4 NES RNF8 ADCYAP1 DNPEP CDC5L ARHGEF38 STAT1 PSMB9 SLITRK3 ETV5 PTPN9 TIMM8A SYNGR4 HIBADH
EPHA3 INTS3 PPP1R36 TRGJP2 DHRS11 CSF1 STIM1 SH2D2A PAAT CRHBP EXOSC6 GUCA2B CALR FBXO33 ESRRG CIDEC ASPH UGGT2 HHAT DAO MAMDC4 ST8SIA6 VAMP1 LRCH4 EAF2
SNAPIN SLC12A8 RIT2 TNNC2 CHRDL2 ZNF606 AMER2 H2AX CIAO2B RAMP1 MEPE PRELID3B SLC3A1 GEM IPO8 POLR1F LYRM1 PPP6R1 DHX35 MMP8 BOD1 ZFP2 OR52K1 HYAL1 SHKBP1
MARCHF5 POLD1 FAM218A UBR2 CIAO1 DPAGT1 KIZ NID1 GCKR RNASEH2B DUSP15 ZNF773 ZNF836 CCDC91 LAP3 HSD17B12 CCL23 UFD1 TRDJ2 CCDC180 ARVCF MCTP1 PLA2G4A BCL2L11 OTUD4
TCF7 RPL13 KRTAP19-5 ADGRA1 SHLD2 ATP6V0B MDGA2 ZNF707 TYMP PPP1R3F GBA2 PHAX ATP5MC3 FIZ1 ANAPC4 CDK17 SMR3A NLRP5 SPCS2 DCLRE1B H4C1 MRPL35 TMEM14A INTS6 SCPEP1
HBZ COL8A1 CLDN5 FBXO41 PCYT1A ELMO2 CHTOP SPTAN1 GDAP1 CENPH CGRRF1 CPSF2 GALNT7 KIAA1217 TPI1 TFAP2A TADA2B NFKBIZ SLC16A13 COBLL1 MED25 UBXN11 CALHM5 GSK3A RIPK2
ZNF395 HCN4 ISM2 C13orf42 SSBP3 DNAH3 HAUS1 DROSHA RAMAC HJURP KLHL24 PRKAB1 MFGE8 ANO6 MSTN SYCP2 MEF2B PAK2 LYPD6 TBC1D19 ARMC3 RNF13 LANCL1 NCK1 TMEM160
ZNF33A GPHN TBX19 CCDC42 LACTB2 PAQR8 IFI6 CCDC61 COL6A3 ITPRIPL2 SDF2L1 SURF6 NFE2 NIBAN2 ERCC3 C7orf57 OSMR LIMK2 MAP6D1 DNAH9 DHX15 C17orf100 ERH CCDC183 SOS2
MRPL17 CARD6 PSMC3IP LGR6 CNRIP1 NCK2 ARLN THAP5 SLC4A4 HEATR6 DPYD CRCP NDUFAF6 ZNF385B EPAS1 IGFBP5 SERTAD3 ZNF621 NIPAL2 DACH1 TSPAN1 ABCA9 OSBPL11 CIB1 TGOLN2
TRAF2 LBP CPB1 LIMS1 LRRC42 DNAJC3 SLC49A3 TMEM184B CNTNAP1 NAA16 FUT7 ZNF454 BLTP2 TMEM214 CENPF CNGB1 PGAM2 ANGPT4 MAGEH1 FAM228B SIRAL2 ZNF430 ADH7 CUZD1 TNFAIP6
RBM8A SH3GL3 NONO TAP1 PITPNB CCL16 HNRNPD RAB12 SLC44A1 MAP2K7 MANBAL TMEM62 ZNF564 TMEM134 NSUN3 KMT5A KLF4 NECAP2 MBNL3 HSD11B1 SMG6 SNRNP70 LLGL2 PEX6 CDC37L1
EHD3 RAB11A MAGEC3 TAMALIN SLC25A5 GPI GRM6 RSPH9 LZTFL1 DDR1 JAGN1 ZNRF2 UTP18 MCM3 RRP1B TCF3 WDR45B HSD17B10 PYY ZNF682 ZNF487 DHH GFER JPH3 BMPR1A
ADAM28 SEC23IP VEZT ACAT2 ETFRF1 SYNE2 SLC33A1 STRIP1 GLYCTK PSMA4 BICRA FBXO10 VPS13C RAB33B FOXA3 NADSYN1 MASP2 GRB7 PAM16 ST8SIA4 SPN SMCP CHLSN TSEN34 SNX19
ZC3H14 DDX47 SLFN5 UTP3 SDC1 SLC28A3 CACNG2 GIMAP5 REC114 TIMELESS ENY2 NT5C REXO4 SRBD1 RGS3 NSL1 MAP3K2 STYK1 IRF9 SH3BP2 ANKRD11 FMO2 AIDA ZFP30 ACCS
PLCD1 C1GALT1 BPIFB6 LMTK3 PRDX1 EEF2KMT NFU1 SPACA4 HCK MEIOB PRR29 ATL2 ATP6V1B1 KLHDC3 RBP1 TEX36 VCAM1 NAA20 TRIM33 CA12 SSU72 RASGRP2 OR5B12 EIF5 LYSMD2
HDGF ARL2-SNX15 SNTB2 TERF1 TTC38 AXIN1 RWDD3 HSF2 KRT34 ELOVL3 POU3F3 ZNHIT2 SLC45A4 MAB21L3 NOXA1 DTNA EXD2 NR2F6 RIDA UBE2D2 PLEKHA1 CENPP GABRA2 ITK EEF1AKMT1
MRPL46 ABCB8 GNPTAB TEX56P ENPP1 IBA57 PRIM2 ADAMTS18 DOHH SNX10 ZC3H12C ENTREP1 GCN1 PRR18 GALNT15 LMNB2 RND3 WDR90 TMEM116 CCPG1 RMND1 GON4L PLEKHF2 TAX1BP1 TRAM2
ANO10 RORB QKI CCS FBLN1 DAB2IP ZNF394 TTYH2 BAMBI SERPINB8 NFKB1 MS4A7 ATF5 NUP155 TRIM40 STK32B ADAM11 TMEM209 BPTF KAT8 SEH1L ZCCHC2 GALNT3 NSG2 CLEC5A
SLC26A1 TMX1 YWHAZ NAA50 LSP1 UBA7 ZBED3 ACADVL HCCS HDC DUS2 WASHC2C KIAA1328 CCDC59 DNM1L XRN1 TLN2 ADD2 IFITM10 ZBTB41 R3HCC1 DLG3 ARL5A GDF1 PELO
STK10 PRKACA PARPBP SEL1L2 BPIFB2 CCDC175 TMPRSS13 PLEKHM2 C6orf118 NDUFAF2 FOXB1 PEX7 STMN4 GCHFR DDB2 ULBP1 CLN6 ZNF559 PARP9 CEP44 TTK DUSP9 OSBPL3 GRIN2C GOLGA5
TAF1 QARS1 IFIT1 CFAP20DC HAL CALCB RIOX1 SLC36A1 PPP6R2 SLA PWWP3A MAP4K5 SEC11A RBSN ADGRF4 THAP6 SELENOP CLCA2 GPR162 EOLA2 YWHAB IFFO1 CLIP1 MRPS18A SEMA3D
H2AC20 MSL3 CCDC200 CAPRIN2 S100A1 EPHA7 CDK18 TPRN PLEKHH2 H1-0 SRI POU2AF1 PLA2G2A PRL KAT14 KCTD10 TMEM41A PIK3CA REX1BD GABRE ZNF609 CDC42EP5 ACSM3 LSM10 MANBA
AHRR SNW1 ZNF460 TMEM272 DTNB PLVAP FAM110D SSX5 SLITRK6 ZSCAN5A ZNF92 NR5A2 HOGA1 CPT2 ATF7IP STIM2 SP140 CKS2 VPS16 NAGPA NEFM SLTM TRPC1 RCC1 ZNF157
PARD6B PAX9 RASGRP3 EOLA1 ENTPD1 POLG2 STXBP5 GABRA6 RNF139 SCAPER GRK6 USP37 PEX11B TRIM41 ADORA1 ZSWIM9 TMEM38B EXD1 TDH FRS3 P2RY1 UNK SH3YL1 ZMYND15 MAP6
CHAC2 TNFRSF1A STK25 TNR VARS1 PRRT1 GNA11 SLC11A1 ARSK RNF168 TLE4 TRBJ1-4 TBC1D1 IGF1 PABPC4 IL1R1 CERT1 DDIAS DNAJB4 TDP2 MRPL13 MTUS2 DMP1 ATP6V0A2 A4GALT
ZC3H8 CATSPERH ITIH4 TMPRSS4 MUC13 UBE2D1 LIPT1 GPD1 LDAF1 HSPA6 CEP131 KCNT2 TMED2 DNAJC17 F11 IPO11 VDAC3 TRHR GOLGA8F LIN54 SNX1 DGUOK FKBP1B CTSG LRRC74A
INPP5K ABI2 VWA5A PRICKLE4 NRL MSH3 SLC27A2 ADAP1 AKAP9 ZPLD1 NFATC1 MAGI2 ANKS1A FRAS1 HOXD3 TUBG1 ARL13B OLFML3 BCAN GSTCD ABHD12 ASAP3 NGLY1 LILRB4 SLC22A31
BARX1 ZBTB3 ZNF74 NDP ITGAX TRAJ16 PDLIM3 INCA1 IGLV2-23 ALDH3A1 TMEM238L FAM162A RAB43 ZNF471 EDN3 RCVRN DDX20 CALML4 MSANTD4 TIGD7 PPP1R15A MAP3K11 SPAG16 POLDIP3 IGF2BP1
LYPD3 GRK4 NIT2 TSPYL2 RNF224 PPP1R7 DNAJC8 PRPSAP2 ZSWIM6 GAPT SDSL XYLT1 RBM28 PRSS22 ZDHHC19 OSGEP FST GLRX2 TNFRSF10C DDC TCHP MTHFS SUB1 MAP4K3 SGCB
ZDHHC23 C3orf70 BTBD1 SYT11 HEATR5B MCMDC2 NENF RNF151 GJD4 ROM1 TAFA3 SNX14 CFAP58 BRD2 DMD HPS3 ACOT1 PDZRN3 MEGF11 ASAH1 PGPEP1 DHODH SHFL NEK11 ASXL2
ENO4 EFCAB5 GDPD1 DEPTOR ATL3 DEK GPR155 CCDC80 FBXO16 OGDH DGKH HACD2 KCNA10 AASDH RFC5 KRT6A PDIK1L RCHY1 MUC6 TCERG1L ZNF763 GRID2 CDK20 PSMB7 RASA1
HOXC5 SARDH UTP14A EP400 RNF212B TRAIP MVD FHAD1 ZMYND19 SPTLC2 ZMYM3 SAMD4A MECOM FSHB PREX1 SYNM PHLDA1 INTS10 SCRIB HAGH JHY SRRM5 RESP18 EIF5A TMEM200B
ZDHHC7 PHACTR2 RNF144A GHSR RPS4Y1 TRAPPC10 ANGPT1 GABPB2 IFITM1 DDX27 ZBTB6 PARP16 AIMP1 THG1L DCT KRT72 IMPACT ARSB ASTN1 ZBTB11 INO80D MRPL11 DNAJA3 ZNF681 FAM187A
GINS4 KCNN1 GPHRB MATN4 ENPEP ESYT3 PLD1 DDX23 SP100 ITGB3BP EPPIN TSPOAP1 A1BG SPAG6 IFI27 TMCO4 RCN1 GPR3 RFXAP TMPPE MYL11 CARMIL3 RTP1 MAP7D3 TRIP4
USP50 CRYAB ATOH8 TMEM253 ILRUN KRI1 PLAAT5 TMEM17 WNT11 SBK2 RARS1 PMS1 LTF EIF2B3 SMPD3 NFX1 CCDC14 TRAV8-2 CRLF1 PCDHA10 PYM1 GTPBP8 WSB2 FRY SLC17A6
SEL1L3 MAFA HAGHL PPM1L PLCB4 ZNF366 RASEF ARMS2 YIPF4 ZNF526 PROZ KLHL29 ENOSF1 MRPS12 ASB6 TRAJ52 EIF4G3 WSCD1 SNRNP200 PRSS12 PTPRG FLRT3 GADD45B SPACA3 SNX25
MYL4 PCDH17 JRK C1orf35 CENPA CBFA2T2 SH3D19 EMSY SH2B3 CLDN9 APC PBRM1 CSTA IL21R TMEM95 TSPAN31 CHODL MSRB3 TRIM34 GJA1 ARHGAP1 IFT70A MEST GRM5 PLEKHA2
RPS6KA6 BSG AVPR1A NDRG1 SLC35A2 ANAPC15 GNG10 TTC9B POLR3B SAMHD1 CHST7 ZCCHC9 ZNF280C PKNOX1 MARCKSL1 DLX2 LARP1B DCAF6 SREBF2 ASAP1 DOCK5 PRMT6 NOC3L PAICS CDIP1
MR1 NVL BACH1 FAM219B TRPM8 TRIM36 GKAP1 NPRL3 ZNF628 PABIR2 H1-2 MAVS PCSK4 TECRL PAPPA2 C14orf132 RIOK3 COMMD4 OR1J1 CCN3 DDA1 H2AZ1 HSF4 PITX1 ERMP1
NEK6 JPH4 SIK2 MBOAT7 ZNF484 SDR42E2 PIK3C2B CFAP20 CACNA1I TMEM185B DCAF12 ALDH1B1 KRT78 TRAJ21 CYP11A1 MON1A EDDM13 FXR2 CPA4 DMKN GOLT1B ULK1 TRAV14DV4 TSR2 IL40
NFAM1 IGKV6D-41 COL4A1 PCBD2 UBALD1 PGAP4 FAM91A1 GOLM2 TRAJ18 SLC25A37 DPH5 ALOX5 SAMTOR PGGHG POP7 GRIN1 LGALS9 BCL10 BPNT2 BNIP5 MROH8 ZNF705A MATN1 OR1A1 PBX4
NDUFS2 VWA5B2 TSPAN14 ZFYVE26 GEN1 DNASE1 CES5A PHKG2 CEP126 ESM1 POLE CPEB1 CPLANE2 PSMD5 PLCE1 ZSCAN12 HSPA12B EPHX3 FNBP1 ZSCAN9 MAPK9 ATP6V1F ERBB3 CAMK2G MED15
MRPL12 GRIA1 GPR176 DXO UQCRC1 ZNF319 IQCF3 RELA APOA5 MTM1 RNGTT ANO3 IGSF3 ARMC6 CCDC159 MAP2K6 XRCC4 PACC1 TPH1 SLC38A2 H2AC21 CCNG1 SOX5 PATE4 IMP3
DNAAF2 FSD1 EHMT2 BCAS2 S100A6 ELSPBP1 LYST VTI1A IDI2 ZNF3 TAFA2 PDE11A LAMB1 S100A8 RNPEPL1 PDE7B PALS2 UBLCP1 KIF5C LGALS4 RNF215 FAM111B CHRM4 SPTBN2 TAF5
CNOT8 PADI4 PDCL JCHAIN OR2G3 ITPKA IGFBP6 WNT10B RPS29 CLSPN TNNC1 TCEA2 DOP1B TERF2 TMEM184A BCO2 PRRG4 RPL9 ACR P2RY12 SRGAP1 ELOVL1 TMEM167A COA5 TBC1D8
ATP2C1 THBS2 PRAF2 EGFR CRIP3 ZNF260 SPRR1A PTGDR BBC3 PGAP2 LSM7 RBMS2 RAC3 WDR62 GMNC TMEM91 DHRS12 FCSK SIRT7 MYO9A LPIN2 AGT GDF15 PER2 TOMM7
ARHGAP9 SMIM20 KRT5 SAMD9 AHCYL1 RNF111 QPCTL XRCC5 FXYD6 PDZD4 LETMD1 MEPCE ATXN7L3 FOXI3 PPP2R5B EIF3F PHETA1 CLEC12B SERPINF2 JARID2 KRTAP16-1 IPO4 FBN3 TSPYL1 REPIN1
LRRC24 PXDN HNRNPH3 ANKRD55 FSCN3 CTSS PRPF40A PPP2R5A MS4A14 MKRN1 AAAS FAM178B ENTPD7 ZNF428 NDUFAB1 MISO1 USP47 FUBP3 LNPK SCN11A DOK6 ZNF615 MKRN2 FASTKD1 NFE2L3
PPP1R13B RREB1 RDH16 KRTAP4-6 RMDN1 KCTD1 ACTB TMEM40 PRKX IDUA TMEM127 LMAN2L KRT40 CYRIB KRT10-AS1 LMF2 HOXA11 PON1 ZNF502 MGAT3 PRKCH FANCI MARK1 CSRP2 PGM2
SPECC1 EHHADH CASP3 NEK5 BCAM ATG4A TMIE NECAB1 SAXO5 ST6GAL1 OR5B17 OGFOD2 BRK1 NKD2 ARMC5 TMEM187 DUSP11 PRDM8 XPA STRADB USF3 SF3B6 AMBP DHCR24 DNAJC24
TTC12 NUCLEOLIN GARNL3 CC2D1A FMO5 PCDH1 FKSG54 STRN SLC5A11 MT-ND2 MMP10 LENEP VSTM1 AIPL1 SCO1 AASDHPPT CLCN6 POLB TMEM204 ACADL KRT86 LAMB2 TRIM55 PACRGL TRIP6
TWF2 RMDN3 NNT LDHD FKBP4 WDR93 ZNF75D PEDS1-UBE2V1 SP4 VIT LMNTD1 AIRIM FGD4 INPP5J STX4 MYOT ENAH TDRD9 DDX52 SAT1 NUDT16 ENKD1 PPM1K AMFR BTBD18
CMC4 TFB2M TRIM27 ARHGAP22 RBM48 OTOG ZNF696 CGGBP1 TOX3 UBE2K PMEPA1 SLC25A4 FN3K RPL28 GPR4 SLC8A3 FEN1 CLGN ULBP3 CST7 ZNF286A KHNYN ADCY9 BUB3 GPRIN2
RPL36A-HNRNPH2 KCTD18 UTF1 TMEM139 ZFAND2B PECR EIF1AX SLC25A51 AJUBA FOXA1 POM121L2 TEX51 CAMTA2 MYEOV TRDJ1 LUC7L ITSN2 MRPS10 CNOT6L TRIAP1 MISP3 CHST2 SGMS2 ZNF491 PHIP
DCTN5 GNS SYNDIG1L ST3GAL6 PEG3 VANGL2 LRP5 SLC25A36 B4GALT6 RHOBTB2 INPP4B TRRAP GPR83 C1orf21 DNAJC21 UXT CYTIP CSF2RB HAP1 BBS4 CRIP1 POLQ ZBED4 TSPAN5 MYLIP
IL19 MOXD1 CEMIP TRAF7 OIP5 FGD2 RBM23 ATP11A MTARC1 SUPT5H JAG1 SLC12A4 MTPN NANOS2 RSPO3 B3GNT4 TENT5A HSPA1B FRMD5 FRMD3 AXDND1 IPO9 KLF7 CACNB3 PNMA1
EIF4A3 ZNF23 TSPAN3 MRPS18B DNASE2 ZNF106 TCF7L1 TMEM121 PEG10 FAM149B1 SUPT6H PPP1R9A ANGPTL7 PCMTD2 ORAI3 DHX36 GDF10 PLCD3 XBP1 ANK1 WDR4 BACH2 MAP3K9 SPATA21 CIC
COPS5 DHX16 PDCD2L TMEM229B PPP1R2C FHOD3 ITM2B MEX3C RALGDS SPMIP4 PLA2G2F BTBD2 KCTD19 ESF1 TTLL10 TMEM239 KRTAP4-16 MAPK6 GTPBP1 ARHGAP23 ZWINT TPRG1L MUSTN1 CHCHD4 MARK2
VPS51 UBTD1 ATP7A NOL9 CAPZA1 CRHR1 SLAMF8 AP1S2 FAM234A LPCAT2 FOXH1 RPL23A MICU2 ABCC2 ZNF565 TCEAL7 IFT80 STK40 ITGA4 ABHD15 UMPS CCP110 RNASE9 BAP1 FHIT
COL9A1 FCRL2 LIG1 PLA2G4B KLC4 PSEN1 ITIH5 PPP4R3B GLCE UBE2Q2 CPAP SMAD1 ARSF MTRNR2L7 BRMS1L OR2V2 MID1 SLC12A7 POLR2J2 GDF9 ZNF205 CSF3R FLII LRP10 C17orf113
ABCD1 HIPK3 CEP55 ABCF2 ATP8B4 MKLN1 LMO2 LCMT2 AURKAIP1 STAMBP SLC30A4 TAFA4 IFIH1 MRPS30 CDC42EP2 COL5A3 SPON2 NUDT8 STMN1 PIP5K1B DAD1 ABCB4 AP1M1 RBMS1 OSER1
ZNF671 HSPA4 MYO5B NAT9 PCDH10 CORO7 EVL ENC1 PTPN4 NTRK1 SNRPB TNFRSF10A TRAPPC3L MTNAP1 SYTL1 SYT9 BLOC1S3 ZMAT3 SH3BP5L TJAP1 MARCO COMTD1 DOCK11 HNRNPC FBXO38
VMA21 H2AC14 PEX39 PHF6 NOSTRIN CBLB MTMR14 ACD OR9Q2 ADM2 WIPF3 LIN28A TRAJ26 TTC21B ESCO1 HEXA MRS2 PRPF8 SPEF2 RBM45 CFAP77 APELA ADAM12 PTPMT1 NDUFAF3
TUT1 PCBP1 KRT15 PIGV SAV1 STOM TMEM131 MAGIX PRIM1 DUSP19 FPGT TMEM105 CHST14 CNGA3 EXOSC9 TDRD6 IFT22 PCDHAC2 TM7SF2 MATN3 AKNA ATP1B1 FOXO3 AGPAT1 ATAD3A
ROR1 LARP4B MCM8 IGHV7-4-1 TMEM201 TTLL12 SEPTIN2 TRBJ2-3 EXOC3L1 CKLF-CMTM1 NDUFS7 CHIC2 FBXO5 THNSL1 ROPN1L DRG2 PLCL2 DPY19L4 SERF2 PGM3 USP34 KLHL9 FAM167B TK2 GTSF1
RIF1 DEPDC1B HES1 NOP58 NOL10 ITGB8 GPR137C HNRNPH1 ABTB1 WNK1 IQGAP1 MRPS23 SYCE1L TSPAN8 ZNF581 TMEM138 TNFAIP1 GNPNAT1 CES3 RAB30 TPPP NAGLU CCNH PKN2 NMI
SLC16A14 SLC35F4 MED1 TSLIG3C SPTSSB SMARCC2 KCNAB2 PRKAG2 SCARB2 C8orf82 PRKD1 CFAP210 DDAH1 IREB2 MYZAP GAMT CAMSAP2 TAPBP NRF1 LATS1 TBX15 RPL36 NSUN7 CD27 ZDHHC11
SH3TC2 DENND4C OR2H1 E4F1 APOB APAF1 S100A12 SRSF7 KICS2 PPY RFXANK ABCA5 SLC35E2A PLXDC2 RCOR1 TBCD RHEX SLC17A1 IL17C LCN2 HEATR9 FOCAD SPSB1 NSUN6 CCDC88A
TBL3 BTAF1 SEC24D SLC25A19 H2BC9 PDGFRB RASSF5 TMEM175 LDB1 SELENOO NCAPD2 GPRASP1 RTEL1 MIA3 TRAJ61 ZNF670 OAF SUMF1 FETUB ARHGEF37 LRIG3 MYH4 ADCY4 NUTF2 UGCG
IGSF6 CSRNP3 QTMAN FBXO22 CYC1 MED21 RIOK2 CNN2 NSDHL YIPF5 KCNMB2 EMC2 DRICH1 IKZF1 C15orf40 SCNN1G PRR7 ITGB1 LRRC73 TGFBR1 WNT2 MAS1L CD164 CTR9 NMD3
ANTKMT ATOSA ZCCHC7 GLTPD2 GTF3C4 RPS19 USP51 GLIS1 DECR1 PEX3 HAUS5 RAD54B ITGA7 SUMF2 SZT2 AMY2B SPPL2B KCTD16 IGSF9B DLC1 FIG4 TAMM41 TRAJ28 SNRPA ATP1B3
AGPAT5 MAX TSN BTN2A1 HLA-F EPGN POLD2 FARSB ZNF214 VAPA AR DPEP1 RGS16 CLN8 LIMS2 NHERF4 CTSC CWC25 SNX21 DYRK2 VIL1 GPR173 ACOT13 RAVER2 NOMO3
NAT14 ADAMTS4 PPP1R16B NRM NTNG2 CSGALNACT2 FAM13C PALS1 LIPE IL13RA2 HELZ2 PIGP GFM2 TECR ZNF785 ATP5MC2 ERV3-1 CNDP2 RINT1 TMEM97 CLCA4 PHLPP1 TMEM70 AFF1 ARL2
E2F7 C1orf116 BORCS6 GPD1L BRD4 AGGF1 AADAT PPP1R12B SULT1A1 PDZK1 TRAJ17 ZNF326 KIN ZFP36L1 CORO2A CAMKK2 BIRC7 MAPK8 SLC35D4 ZNF610 OR4D2 TIMM10B HGH1 MRPS14 HNRNPDL
ZNF24 NAPRT LTN1 LRRC70 KRTAP23-1 XKR6 ASPRV1 RANBP2 H2AC12 CUTA TPRG1 RASL12 RFC2 PPP1R14A CATIP ABHD17A ASS1 TENM1 VSIG10L SMAD4 EN2 KCNJ10 AARS2 FAM13A TCEA1
WASHC2A OVOL1 AHDC1 USF1 MAGEB3 FASTKD4 PRKCSH ZNF761 CASTOR1 TRPM4 PLIN1 MRPL4 CUL5 VPS41 MTRES1 TIGD4 OSR1 SLC35E1 RRP12 DNAH14 UTP4 TET3 AKAP13 YIF1B FGF19
ZNF461 FXR1 IFI44 RPTOR PARP1 NME7 ARL6IP4 ZXDC NGEF CCL24 THSD8 NSMF PRMT2IP RABL2A LAMC1 FEM1C MTMR3 HMBS TGS1 CCDC32 ZFYVE19 MPP2 NFKBIE MAPT ANKRD40CL
TOP1 CC2D1B PIK3CB RTN4RL2 ZNF804B MAN2A1 STOX1 CRNN ICAM3 TTC9C ONECUT2 MON1B RFX1 JPH2 PTPRQ KLHL41 FOXK2 PLEKHH1 EIF2B2 WDR70 CDCA8 BCAS3 PAMR1 TAF5L ANXA8
SLC47A2 CCDC17 TMEM250 TMEM131L SZRD1 SLC28A2 CYP4X1 MT-ND5 GFAP RNF39 AP4M1 MEF2A NEDD1 SAMD9L FIGN CDIPT ESRP1 IQSEC2 SRGAP2B HLA-DPA1 C11orf86 MS4A13 SORL1 NCOA3 BHMT2
TBC1D21 DEMA1 USP42 HEATR3 VPS25 TRAFD1 PHF7 TRMT11 PDZD9 HLA-DRA ANKRD27 SLC30A7 ZNF608 GRN LRRTM3 ELOA RABEPK ZNF684 EFEMP1 ARNT2 RPL7A HEXIM1 ACSL3 CHCHD10 CDK3
ZC3H11D SNN RPRD1B FAM228A SLCO1C1 ICOS GOPC ZFP37 TIMM17B C1QTNF7 CFAP251 NHSL1 ANO2 KCNQ5 FBN1 AKR1C2 DNAJB5 MINDY4 PRP4K CPSF4 DHX32 CADPS TOR1AIP2 MBTD1 MTF2
PPP2R3B EIF3E PRIMPOL LRCH3 PI3 KCMF1 OAS1 STX12 ACOX3 BEX4 PRADC1 MFSD6 AMIGO3 CD48 TMEM25 SAP18 UEVLD POFUT3 NDUFC2-KCTD14 UCHL3 BCAS1 PHYHD1 MEP1A CLNS1A TLR10
C5orf67 GNB5 GPRC5A SAMSN1 FAM169A ZFAND5 COL13A1 RPS12 PLTP TNFRSF19 TMEM255B DYNC1I2 LRIG2 NMU TMED10 TTC1 PPRC1 MAP7 ESRRA RPL19 C1orf115 ACOX2 C3orf86P CCDC92 SLC9A7
PKP2 P4HTM BBOF1 PXMP2 CLCNKB FUT2 SPRYD7 CELF5 SPIDR ZG16B CFAP53 SLC23A3 SLC6A8 DHX37 LCN15 VIM MAPKAPK2 CDC42EP1 ARL5B CUX2 NECAB2 POU2F2 WFDC1 TTC32 TMEM150A
CYLD DNM1 LHFPL4 CYP27C1 TADA1 DUSP3 PILRB ZBTB8B ASGR1 GRIPAP1 NUP85 YWHAG ZNF232 SIK3 RLIM YPEL4 PHKG1 PPP4C MIF4GD IMMP2L SLC10A7 CEP135 CALM3 CCR6 SCG2
SEPSECS CHRNA9 ATP13A1 MUTYH COCH CYB5R2 SLC35D1 PIBF1 SSNA1 FNBP1L ETFBKMT PRPF4 CYB561D1 IQGAP2 FURIN GPA33 PCP2 ZNF717 RPF1 NEU4 VPS26B SORCS1 PHC3 GPM6B PLA2G2E
PIGL SERPINB4 QRSL1 DYNLT3 DNAH17 ZNF91 NPY5R TYW3 SCEL LRRC4C AHNAK PRPF31 MCRIP2 SLCO4C1 DUS1L OR2F1 AKAIN1 RNF157 RASSF4 GFI1B ARPC2 MAP1S TMEM42 ALOX12 JSRP1
ADCY6 ARHGEF33 BLK FHL2 PKD1L1 PIK3CG PIGH ZNF37A STAM SELENOK GNAZ ALDH1L1 TFAP2C MXRA7 AGBL3 SHD MROH6 SGF29 CYB5D2 ZNF566 TEX11 PLXNB3 EDC4 COTL1 EVI5L
RTCB TRPV4 MIMS1 SLC6A14 EIF5B ZBTB46 CSF2RA SLC39A7 TMCC2 DAB2 YAF2 ITIH1 ABCD2 BRD1 GCLM IMPDH1 SH2D6 LYSMD4 HNRNPA1 PSMB8 B3GNT3 THAP10 UBE2E3 MCRS1 GNPAT
GSDMA PSMB2 PDCD6IP CYB5R1 STRIP2 SLC2A13 TAF8 MNAT1 TMEM33 ACP3 ANXA3 ZBTB9 NAIP STX11 BRI3 REEP4 EFTUD2 ACVR1 GMPPB ERLEC1 NAGA JKAMP SPART HLA-DOB ACTR8
LMBRD2 SHLD3 FUT3 SMIM18 FITM2 MXI1 AGER WDR33 DNAJC5G RTN4RL1 MAGT1 MXRA8 GSE1 DNAAF5 YARS1 KRT17 CLIC4 SPTB MTRNR2L1 CLTC QSER1 CWC22 ARMH2 IGSF5 AMIGO2
SPHK1 ELP4 AURKA TUBB3 MAPK1 C6orf136 TSPAN17 MPHOSPH6 ETV7 NSUN2 ST18 SIAH1 ATP6V1E2 OTUD7A REXO5 TAF3 DEFB114 SCYL3 HS3ST2 SLC25A6 JDP2 VDAC1 TLN1 FFAR3 GLYR1
ITLN1 PDCL3 ADAMTS13 ADGRA3 ETFA DHX34 GALNT18 PLCL1 RNF187 CHMP6 ATP5F1A HYCC2 ANO5 SART3 HSPB2 BRME1 TAF6 PYURF NACC2 TSPAN11 RECQL TSPYL4 FAM117A MICU1 NKAPD1
DRAXIN NUDT3 KIF1C CD248 CORO2B DYNLRB2 RBPJL HROB NFYC PSMB1 UHRF1 SFTPB ALKBH3 CCDC186 ABCC12 SLC1A2 DNAJA2 TRMT13 ZMYM2 GLE1 RNPEP ST6GALNAC4 CMC2 NHLH1 GFRA2
GABRB3 ZNF548 CBLL2 PTPN2 NTM SPAG4 LRAT NR0B2 CPA1 HOXC6 CENPS-CORT ANKRD24 SLC35B2 ABCG4 EDARADD CNOT11 UBR4 DIAPH3 C2CD3 MFNG APBA2 FGL1 INCENP FEM1B ZNF496
ITFG2 PDSS1 MIDEAS RRM1 SULT1C2 ACAP2 PATJ HNF4G FAM114A2 SOCS6 RRS1 ENDOV IFT122 SEMA3E SLC31A1 ADGRE3 QSOX1 RASL10B MTCL1 ST6GALNAC6 MMP27 ACACB MIPEP TRIML1 KCNS1
ITGA5 SNX16 THAP4 FOXL2NB IARS2 XPOT SUPT16H MTR SLC25A33 ARSA DOCK6 EIF4E2 IGHD1-1 APH1A MORN5 DLAT HIVEP3 ARHGAP32 FSCN1 CCDC82 H2BC15 EHD4 TBC1D12 MRPL2 SELENOM
RAB1A ZNF710 LYN MRO SLC25A26 TRIM29 PYROXD2 ANXA9 EPDR1 TDO2 TSPO ZIK1 CIAO2A TPP1 FAM222A APOM RHNO1 CADM1 CATSPERT DNAJC27 AP1B1 MFSD11 BAG3 SEMA6D TXNL1
SP1 KRT1 TMEM74B ABHD18 TMEM87B ARSJ C8G GIGYF2 TGM6 LRRC3B CDC37 NAA35 CLCNKA PFKFB2 ATMIN DORIP1 WNT9B FRZB PCBD1 EPC2 TERF2IP CCDC25 SEC24C BBOX1 MRLN
MAU2 MMP15 UTP20 MTHFD1L SPACA6 DRC2 CARMIL1 MSMO1 MUC2 TCIM P2RY13 PCDHA3 NR2C2 ATG12 SDC4 ABCA8 PMF1 TMEM248 GPC1 GARIN1A CDK7 CTNNA2 SOAT2 KRTAP5-11 TLCD1
CEP20 COPRS EBF2 MINDY3 LILRB1 SPRYD4 TMEM80 C11orf91 SMARCAD1 EXOC3 ENPP7 IL3RA DOLK NUDT15 CYP26B1 SNRNP25 EXOSC7 NUBP1 TMEM191C CRYM WRNIP1 FBF1 PYCARD FYTTD1 TMEM35B
CABP1 SPAG9 WDR18 CMTM7 C22orf46P RUNDC3B FCHO1 SLC6A3 LEF1 MC3R PIGZ PPP1R1C RSKR OTX2 GATC SDHB GNAS EPHB4 ARMC8 ZKSCAN5 TRAJ5 MED26 IRAG1 TMPRSS9 ERMARD
FLYWCH2 PRMT5 WNK4 RDH13 YY1 CDC42 COX7C PLK1 PPIA ZNF90 ZNF713 TMUB1 STON2 CATSPER2 ERG28 NT5DC2 ACAD10 TAS1R3 POLR2B POLR2J RHCG SRRT METTL8 EME2 ANGPTL5
SUSD6 CHI3L1 C1RL POU2F3 RAB11FIP3 CD79B RIPOR1 MRPL15 KMT5B TRIP11 GAL LDHA DLX3 TNFRSF21 ZNF571 AP3M1 SLC12A6 ERP27 C2CD2 OR52A5 SNX30 IFIT2 CALU PRR14L ANAPC5
TMCO2 APPBP2 LRP11 FTL WDR17 DEPDC4 ACAA1 CNBD1 NPC1 CHAT CFAP68 RNF145 ACP5 SLC6A2 ADAMTS15 IFI44L WASHC5 SPOCD1 ZDHHC1 MAN2B1 KIAA0930 DGKD ZDHHC8 AP4B1 ATP5MK
EEFSEC ZNF324B BSCL2 NXPH4 TBC1D8B DOP1A VLDLR IGKV2-30 DCAF8 NEIL1 CNTNAP5 COXFA4L2 MPST FANCD2 DCP2 TTLL3 FBXO3 UBE2C KIAA0232 SGO1 LONRF1 KCNK4 PPFIBP2 ZNF649 COL6A6
IGSF1 OR52K2 RUFY1 BLVRA BCL2L12 AARD MAP4K2 BCL2L1 AP3S1 ZNF506 FUT4 EIF1AD RCOR2 BHLHE40 ZNF20 MTRNR2L8 ELOVL6 CDT1 PIGS LYZL4 AQP11 PPIL1 KDM4C TMEM163 DUSP6
BID MSC PDGFRA MIEF2 RNF6 WDR26 MAP3K5 PSMA2 SOCS4 SREK1IP1 PNPT1 SLC30A10 SLC25A22 SLC37A1 TSHZ1 TXLNG RAD54L2 HSBP1L1 OR6C6 ZZEF1 FAM110B KREMEN2 SAMD14 CNMD GPS2
COL5A1 PIGB ZNF132 NPPC N4BP2 TTC4 S100A16 NHLRC2 BBS5 LYNX1 LYRM9 ZBED10P UBE4B PHF24 SEMA3F TMEM171 KRT13 SLC67A1-AS KCNE4 RPS17 USP25 CCDC9B B3GALNT1 ZCWPW1 CAVIN3
LUZP2 SLC2A10 GSTM4 ARRB1 RAB23 TAF1A LRRC45 ZNF605 HERPUD2 ALKAL1 CDC42EP4 RAD52 MTERF4 CD99 HECTD4 ABLIM1 KLK8 SPATC1L TPM3 IL34 IL13RA1 POLR2J3 EIF6 HOXD4 MRPL54
ARHGEF17 GZMB MRPL53 C20orf144 IFNLR1 PIGF RNF26 DLX4 RAB6B STK36 RPL18A LINC03042 TSR1 COP1 ZC3H13 KDM7A TMEM92 GPR19 GADL1 NCR3LG1 PAFAH1B2 SNRPD3 CNPY3 FLACC1 FLT3
KCTD21 ARAP1 RASD1 PAX8 LHB NMRK1 VTN GRSF1 PPIE C3orf18 ADAT2 ECHDC2 BMI1 FXYD5 GLYATL1 PLEKHH3 DEFB108B CLCC1 IFTAP TEX48 KLHL23 RASAL2 SSTR1 SH3KBP1 ATP5F1B
PPP3R1 CENATAC ZMYM6 GALNT10 DDIT4L PIGG NHERF2 AMOTL2 FAM229A FGF9 ZNF580 NDRG4 SLC35H1 CCZ1 MGAM TPRA1 UTP11 RTP2 NFKBID CAPN2 CD244 OSBP2 ZER1 SPRYD3 TMEM216
CENPT NRBF2 EVX1 ZNF561 VWA1 TRMT112 MPP4 MT3 ASCC1 TMEM220 ROBO3 YAP1 SPATA9 SUSD2 LY6G5B SERPINB3 SLC61A1 AHSA2P LGALS9C CYP20A1 GPR35 RING1 BUB1 RNF185 THOC3
CHRM3 CCDC85A HDAC4 IL1RN TCAIM ADAMDEC1 MZT2A WARS1 KCNK7 RPP30 ELK1 IGSF11 HRG RPL7L1 NOCT PHLDB2 CIMIP4 SERPINB6 HECTD1 ASCL1 TMEM165 PSME1 RPS15A MLC1 C2orf66
TRIB3 SSBP1 KRT8 VIPAS39 NFE2L1 EMID1 NOTCH2NLA AGPS CRACDL HHIPL2 YIPF1 RRAS DNAJB2 PAIP2 ADAM33 RSPH1 CENPB CYP4B1 NT5M RBM43 TSEN15 COQ7 DOC2B MBD1 ZC3H18
IFNAR2 SLC22A5 PARP6 CIDEA EDA SLC45A3 SPEN BMP1 TAS2R41 TMTC4 TARS3 MCAM DAZAP1 DNAI4 IGLV3-21 SHMT1 SLC35A1 TMEM170B GAS2L1 CSDE1 SLC5A6 NR2E3 RFNG IDH2 SRF
RBKS ROR2 RETNLB PNMA8A H4C7 CABCOCO1 VPS72 RAPSN EEF1AKMT2 H2AC6 NOPCHAP1 GALNT8 B4GALT3 CHERP IL36G GCG CTSZ PPP1CC CLIC3 NDUFB1 ISL1 TIAM1 RELL2 ALDOC PRNT
